Compound: cefalotin
Species: Homo sapiens
Database: Probes & Drugs

Targets (31):
- AMPC: inhibitor, potentiator; covalent; biochemical pActivity 5.15
- PBP1B: inhibitor
- PBP2A: inhibitor
- MAPT (microtubule associated protein tau): biochemical pActivity 4.68
- MRCB: inhibitor; drug target
- HPGD (15-hydroxyprostaglandin dehydrogenase): biochemical pActivity 4.7
- PTPN7 (protein tyrosine phosphatase non-receptor type 7): biochemical pActivity 6.04
- DACC: inhibitor; drug target
- CTDSP1 (CTD small phosphatase 1): biochemical pActivity 5.55
- SLC22A8 (solute carrier family 22 member 8): inhibitor; biochemical pActivity 7.59; cellular pActivity 7.4
- DACA: inhibitor; drug target
- FTSI: inhibitor; drug target
- BLA: inhibitor; covalent
- SLC22A6 (solute carrier family 22 member 6): cellular pActivity 6.66
- MRDA: inhibitor; drug target
- PENA: inhibitor
- TGR: biochemical pActivity 4.3
- FBXO3 (F-box protein 3): biochemical pActivity 4.68
- DNMT1 (DNA methyltransferase 1): biochemical pActivity 5.14
- TDP1 (tyrosyl-DNA phosphodiesterase 1): biochemical pActivity 4.45
- PBP3: inhibitor
- NR1I2 (nuclear receptor subfamily 1 group I member 2): biochemical pActivity 4.66
- DACB: inhibitor; drug target
- NPSR1 (neuropeptide S receptor 1): biochemical pActivity 4.5
- BLM (BLM RecQ like helicase): biochemical pActivity 4.6
- SLC22A11 (solute carrier family 22 member 11): inhibitor; biochemical pActivity 6.7; cellular pActivity 6.7
- PBPA: inhibitor
- LMNA (lamin A/C): biochemical pActivity 4.45
- POLB (DNA polymerase beta): biochemical pActivity 4.68
- FFP: biochemical pActivity 4.28
- MRCA: inhibitor; drug target
